microRNA set: developmental growth involved in morphogenesis
Species: Homo sapiens
Database: miEAA, miRPathDB GO Biological process mature

microRNAs (17):
hsa-miR-146a-5p, hsa-miR-9-5p, hsa-miR-6836-5p, hsa-miR-21-5p, hsa-miR-34a-5p, hsa-miR-6132, hsa-miR-663a, hsa-miR-34c-5p, hsa-miR-222-3p, hsa-miR-199a-5p, hsa-miR-200a-3p, hsa-miR-148b-3p, hsa-miR-126-3p, hsa-miR-185-5p, hsa-miR-744-5p, hsa-miR-101-3p, hsa-miR-206
